# cellular response to hydrogen peroxide

Organism: Homo sapiens
Source: Harmonizome dataset GO Biological Process Annotations 2015
Set type: biological process

Any process that results in a change in state or activity of a cell (in terms of movement, secretion, enzyme production, gene expression, etc.) as a result of a hydrogen peroxide (H2O2) stimulus. (Gene Ontology, GO_0070301)

Genes (43):
- KLF4 (KLF transcription factor 4)
- AQP1 (aquaporin 1 (Colton blood group))
- PCGF2 (polycomb group ring finger 2)
- ARG1 (arginase 1)
- CYP1B1 (cytochrome P450 family 1 subfamily B member 1)
- HDAC6 (histone deacetylase 6)
- KDM6B (lysine demethylase 6B)
- MAPK8 (mitogen-activated protein kinase 8)
- ETS1 (ETS proto-oncogene 1, transcription factor)
- PARK7 (Parkinsonism associated deglycase)
- OSER1 (oxidative stress responsive serine rich 1)
- KLF2 (KLF transcription factor 2)
- AXL (AXL receptor tyrosine kinase)
- PPIF (peptidylprolyl isomerase F)
- EZH2 (enhancer of zeste 2 polycomb repressive complex 2 subunit)
- STAT6 (signal transducer and activator of transcription 6)
- CDK1 (cyclin dependent kinase 1)
- IL6 (interleukin 6)
- ECT2 (epithelial cell transforming 2)
- RHOB (ras homolog family member B)
- SIRT1 (sirtuin 1)
- FXN (frataxin)
- NFE2L2 (NFE2 like bZIP transcription factor 2)
- LCN2 (lipocalin 2)
- PRKAA1 (protein kinase AMP-activated catalytic subunit alpha 1)
- ANXA1 (annexin A1)
- MAP3K5 (mitogen-activated protein kinase kinase kinase 5)
- ZNF277 (zinc finger protein 277)
- IL18BP (interleukin 18 binding protein)
- SPHK1 (sphingosine kinase 1)
- SETX (senataxin)
- PAX2 (paired box 2)
- TNFAIP3 (TNF alpha induced protein 3)
- ZNF580 (zinc finger protein 580)
- BNIP3 (BCL2 interacting protein 3)
- TRPC6 (transient receptor potential cation channel subfamily C member 6)
- MAPK7 (mitogen-activated protein kinase 7)
- RELA (RELA proto-oncogene, NF-kB subunit)
- PLEKHA1 (pleckstrin homology domain containing A1)
- MDM2 (MDM2 proto-oncogene)
- NET1 (neuroepithelial cell transforming 1)
- FABP1 (fatty acid binding protein 1)
- APEX1 (apurinic/apyrimidinic endodeoxyribonuclease 1)

Link: http://amigo.geneontology.org/amigo/term/GO:0070301
